regulation of JNK cascade (GO:0046328)
Drosophila melanogaster, FlyEnrichr library GO Biological Process 2018

Set type: genes annotated to a Gene Ontology biological process

Genes (48):
- Ptp61F (Protein tyrosine phosphatase 61F)
- stck (steamer duck)
- Usp5 (Ubiquitin specific protease 5)
- Mekk1 (Mekk1)
- Traf4 (TNF-receptor-associated factor 4)
- SkpA (SKP1-related A)
- grnd (grindelwald)
- peb (pebbled)
- puc (puckered)
- hep (hemipterous)
- Rala (Ras-like protein A)
- Ask1 (Apoptotic signal-regulating kinase 1)
- Crk (Crk oncogene)
- slpr (slipper)
- Urm1 (Ubiquitin-related modifier 1)
- pyd (polychaetoid)
- XNP (XNP)
- PEK (pancreatic eIF-2alpha kinase)
- Atg9 (Autophagy-related 9)
- JMJD6 (Jumonji domain containing 6)
- ALiX (ALG-2 interacting protein X)
- rdx (roadkill)
- Cln3 (Cln3)
- alph (alphabet)
- cpb (capping protein beta)
- Tak1 (TGF-beta activated kinase 1)
- raw (raw)
- ben (bendless)
- park (parkin)
- hppy (happyhour)
- syd (sunday driver)
- MAPk-Ak2 (MAP kinase activated protein-kinase-2)
- Aplip1 (APPL-interacting protein 1)
- Cka (Connector of kinase to AP-1)
- Alg-2 (Apoptosis-linked gene-2)
- ebi (ebi)
- crc (cryptocephal)
- cno (canoe)
- Mnn1 (Menin 1)
- PpV (Protein phosphatase V)
- flw (flapwing)
- N (Notch)
- PGRP-LF (Peptidoglycan recognition protein LF)
- Sac1 (Sac1 phosphatase)
- ics (icarus)
- Lkb1 (Lkb1 kinase)
- sigmar (salivary glands marred)
- cpa (capping protein alpha)
